Conus cancellatus: curated Gene Ontology annotations
Source: UniProt-GOA
Evidence codes: EXP inferred from experiment

extracellular region (cellular component, GO:0005576)
- P0DQH8 (Conorfamide-As2): located in, EXP PMID:31028742
- P0DQH7 (Conorfamide-As1): located in, EXP PMID:31028742
- P0C6S2 (Conotoxin as14a): located in, EXP PMID:18206266
- P0C6S3 (Conotoxin as14b): located in, EXP PMID:18206266
- P0DM45 (Conotoxin as25a): located in, EXP PMID:23474143
